Organism: Homo sapiens
Source: Enrichr library Virus-Host PPI P-HIPSTer 2020
Set type: human proteins that interact, or are predicted to interact, with a virus or viral protein
Resource: http://phipster.org/

Genes (33):
- RBL1 (RB transcriptional corepressor like 1)
- YWHAH (tyrosine 3-monooxygenase/tryptophan 5-monooxygenase activation protein eta)
- RB1 (RB transcriptional corepressor 1)
- CDK2 (cyclin dependent kinase 2)
- TK1 (thymidine kinase 1)
- TERF1 (telomeric repeat binding factor 1)
- SRC (SRC proto-oncogene, non-receptor tyrosine kinase)
- RAD23B (RAD23 nucleotide excision repair protein B)
- YWHAQ (tyrosine 3-monooxygenase/tryptophan 5-monooxygenase activation protein theta)
- BRCA1 (BRCA1 DNA repair associated)
- CSNK2A1 (casein kinase 2 alpha 1)
- YWHAE (tyrosine 3-monooxygenase/tryptophan 5-monooxygenase activation protein epsilon)
- SUMO1 (small ubiquitin like modifier 1)
- STAT1 (signal transducer and activator of transcription 1)
- YWHAZ (tyrosine 3-monooxygenase/tryptophan 5-monooxygenase activation protein zeta)
- NPM1 (nucleophosmin 1)
- VCAM1 (vascular cell adhesion molecule 1)
- VCP (valosin containing protein)
- GSK3B (glycogen synthase kinase 3 beta)
- YWHAG (tyrosine 3-monooxygenase/tryptophan 5-monooxygenase activation protein gamma)
- MDM2 (MDM2 proto-oncogene)
- SQSTM1 (sequestosome 1)
- TERF2 (telomeric repeat binding factor 2)
- FN1 (fibronectin 1)
- STAT3 (signal transducer and activator of transcription 3)
- YWHAB (tyrosine 3-monooxygenase/tryptophan 5-monooxygenase activation protein beta)
- RBL2 (RB transcriptional corepressor like 2)
- GRB2 (growth factor receptor bound protein 2)
- ATM (ATM serine/threonine kinase)
- TAP2 (transporter 2, ATP binding cassette subfamily B member)
- APP (amyloid beta precursor protein)
- TRIB3 (tribbles pseudokinase 3)
- ELAVL1 (ELAV like RNA binding protein 1)

Set: Human papillomavirus 152 early protein E1 (gene: E1)
